Decreased HDL cholesterol concentration
Homo sapiens, DisGeNET, all sources

UMLS: C0151691
Class: Finding

Score 0.1 to 0.3 (12):
ABCA1 APOA1 APOE LCAT LMNA PPARG SMPD1 ALMS1 SLC7A7 SLC25A13 CEP19 APOA5
